# peri-implantitis

Organism: Homo sapiens
Source: Rat Genome Database disease ontology annotations
Evidence codes: IAGP association of genotype and phenotype; IEP expression pattern

A peri-implant disease characterized by inflammation in the peri-implant mucosa and progressive loss of supporting bone.

Genes annotated directly (3):
- BRINP3 (BMP/retinoic acid inducible neural specific 3): susceptibility, IAGP PMID:25887438
- CCL2 (C-C motif chemokine ligand 2): IEP PMID:20059422
- CCR2 (C-C motif chemokine receptor 2): IEP PMID:20059422

Identifier: DOID:0070770
Synonyms: periimplantitis
Parent terms: is a peri-implant disease
